# larval ventral nerve cord commissure

Organism: Drosophila melanogaster
Source: FlyBase phenotype annotations (phenotypic class, or the anatomical structure affected)

Commissure of the ventral nerve cord at late embryonic or larval stages. There are two main commissures per segment, anterior and posterior, but the posterior commissure is not present in A9 (Landgraf et al., 2003; Birkholz et al., 2015). In some segments, at some stages these can be further divided into multiple components along the dorsal-ventral axis (Truman et al., 2004; Birkholz et al., 2015; Hartenstein et al., 2018).

Genes whose perturbation gives this phenotype (28):
- sim (single-minded): sim<J1-47> (heat sensitive) PMID:12221007
- ems (empty spiracles): ems<2> PMID:2576012
- vn (vein): vn<unspecified> PMID:10902722
- Dark (Death-associated APAF1-related killer): Dark<1> PMID:16533943; Dark<2> PMID:16533943
- loqs (loquacious): loqs<f00791> PMID:18634873
- spi (spitz): spi<1> PMID:10902722
- mud (mushroom body defect): mud<3> (embryonic stage) PMID:26893348
- gkt (glaikit): Tdp1<G85> PMID:15556867
- D (Dichaete): D<r11> PMID:9735360; D<3> PMID:9735360; D<r72> PMID:9735360
- robo1 (roundabout 1): robo1<5> PMID:10102267; robo1<unspecified> PMID:11163264; robo1<4> PMID:10102267; 1 more
- dock (dreadlocks): dock<13421> PMID:10766742
- comm (commissureless): comm<1> PMID:12050141; comm<Δe39> (embryonic stage) PMID:23696892; comm<5> PMID:10769225; 4 more
- fra (frazzled): fra<957> (embryonic stage) PMID:26893348; fra<unspecified> PMID:15716500; fra<C1-62> PMID:9895324
- HSPC300 (Haematopoietic stem/progenitor cell protein 300): HSPC300<Δ54.3> (maternal effect) PMID:17894861
- drl (derailed): drl<R343> PMID:10591215
- tutl (turtle): tutl<01085> PMID:19686588
- fand (fandango): fand<fas-2> PMID:9636088
- mmy (mummy): mmy<J1201> (embryonic stage 16) PMID:16793242
- Hem (HEM-protein): Hem<J1-70> PMID:10766742; Hem<C3-20> PMID:10766742; Hem<C3-20> PMID:12900458; 1 more
- SCAR (SCAR): SCAR<k13811> (rescuable maternal effect) PMID:11854309
- Trim9 (Tripartite motif containing 9): Trim9<NP4638> (embryonic stage) PMID:22084112; Trim9<293> (embryonic stage) PMID:22084112; Trim9<f00152> (embryonic stage) PMID:22084112; 7 more
- kuz (kuzbanian): kuz<unspecified> PMID:11472832
- sli (slit): sli<550> PMID:15148300
- beta-Spec (beta Spectrin): β-Spec<unspecified> PMID:9895324; β-Spec<S012> PMID:17215305
- wrapper (wrapper): wrapper<R22> PMID:9856456; wrapper<E4> PMID:9856456; wrapper<R174> PMID:9856456; 2 more
- spen (split ends): spen<3> (germline clone) PMID:10704397; spen<poc361> (germline clone) PMID:10704397
- siz (schizo): Iqsec<U112> (embryonic stage) PMID:15148300; Iqsec<l(3)3> PMID:15148300; Iqsec<U112> PMID:9895324; 2 more
- Abl (Abl tyrosine kinase): Abl<ΔCR1.EGFP> (embryonic stage 15) PMID:31318326; Abl<4> (embryonic stage 15) PMID:31318326

Further genes annotated to more specific terms (1):
pnt

Identifier: FBbt:00001104
Parent terms: is a neuron projection bundle of larval ventral nerve cord; is a ventral nerve cord commissure; part of larval ventral nerve cord
Child terms with annotated genes: larval abdominal anterior commissure (1); larval abdominal posterior commissure (1)
